Organism: Homo sapiens
Source: Probes & Drugs

Targets (8):
- ADRA1A (adrenoceptor alpha 1A): biochemical pActivity 8.1
- ADRA1B (adrenoceptor alpha 1B): biochemical pActivity 8.1
- ADRA1D (adrenoceptor alpha 1D): biochemical pActivity 8.1
- DRD2 (dopamine receptor D2): biochemical pActivity 7.09
- HTR2A (5-hydroxytryptamine receptor 2A): biochemical pActivity 8.37
- HTR2B (5-hydroxytryptamine receptor 2B): biochemical pActivity 8.37
- HTR2C (5-hydroxytryptamine receptor 2C): biochemical pActivity 8.37
- SLC6A4 (solute carrier family 6 member 4): biochemical pActivity 9.22

Compound: PD243405
